# metalloendopeptidase activity involved in amyloid precursor protein catabolic process

Organism: Canis lupus familiaris
Source: Gene Ontology annotations
Aspect: molecular function
Evidence codes: IEA electronic annotation

Any metalloendopeptidase activity that is involved in amyloid precursor protein catabolic process.

Genes annotated directly (1):
- ADAM10 (ADAM metallopeptidase domain 10): enables, IEA

Identifier: GO:1902945
Synonyms: metalloendopeptidase activity involved in amyloid precursor protein breakdown; metalloendopeptidase activity involved in amyloid precursor protein catabolism; metalloendopeptidase activity involved in amyloid precursor protein degradation; metalloendopeptidase activity involved in APP catabolic process; metalloendopeptidase activity involved in APP catabolism
Parent terms: is a metalloendopeptidase activity
